Compound: PD091603
Species: Homo sapiens
Database: Probes & Drugs

Targets (4):
- DRD1 (dopamine receptor D1): biochemical pActivity 5.7
- DRD2 (dopamine receptor D2): biochemical pActivity 7.23
- HTR1A (5-hydroxytryptamine receptor 1A): biochemical pActivity 9.57
- HTR2A (5-hydroxytryptamine receptor 2A): biochemical pActivity 6.97
